Lrp6
Mus musculus, miEAA, miRTarBase mature

microRNAs (3):
mmu-miR-19a-3p, mmu-miR-183-5p, mmu-miR-30e-5p
